Organism: Mus musculus
Source: Mouse Genome Informatics, Mammalian Phenotype annotations of single-gene genotypes

Genes whose perturbation gives this phenotype (10):
- Pycard (PYD and CARD domain containing): Pycard<tm1Flv>/Pycard<tm1Flv> PMID:16546100; Pycard<tm1Vmd>/Pycard<tm1Vmd> PMID:22002608
- Il1r1 (interleukin 1 receptor, type I): Il1r1<tm1Imx>/Il1r1<tm1Imx> PMID:11994477
- Casp4 (caspase 4, apoptosis-related cysteine peptidase): Casp4<tm1.1Vmd>/Casp4<tm1.1Vmd> PMID:22002608
- Aim2 (absent in melanoma 2): Aim2<Gt(CSG445)Byg>/Aim2<Gt(CSG445)Byg> PMID:20351692; Aim2<tm1Ktak>/Aim2<tm1Ktak> PMID:22695634
- Ccdc92 (coiled-coil domain containing 92): Ccdc92<tm1a(KOMP)Mbp>/Ccdc92<tm1a(KOMP)Mbp> PMID:36594018
- Gbp5 (guanylate binding protein 5): Gbp5<tm1Tigm>/Gbp5<tm1Tigm> PMID:22461501
- Nlrp6 (NLR family, pyrin domain containing 6): Nlrp6<tm1Flv>/Nlrp6<tm1Flv> PMID:21565393
- Nlrp3 (NLR family, pyrin domain containing 3): Nlrp3<tm1Flv>/Nlrp3<tm1Flv> PMID:16546100; Nlrp3<tm1Vmd>/Nlrp3<tm1Vmd> PMID:22002608
- F2rl1 (F2R like trypsin receptor 1): F2rl1<tm1Wrf>/F2rl1<tm1Wrf> PMID:16260585
- Il18 (interleukin 18): Il18<tm1Aki>/Il18<tm1Aki> PMID:17578927; Il18<tm1Khe>/Il18<tm1Khe> PMID:10816504; Il18<tm1Khe>/Il18<tm1Khe> PMID:18573894

Phenotype: decreased circulating interleukin-18 level
reduction in the amount in the blood of a cytokine which enhances the cytotoxic activity of NK cells and cytotoxic T-cells and appears to play a role both as neuroimmunomodulator and in the induction of mucosal immunity
Identifier: MP:0008636
Synonyms: decreased circulating IFN-gamma inducing factor level; decreased circulating IL-18 level; decreased circulating IL18 level; decreased circulating interferon-gamma inducing factor; reduced circulating IFN-gamma inducing factor level; reduced circulating IL-18 level
Parent terms: is a abnormal circulating interleukin-18 level; is a decreased circulating interleukin level
